Gene signatures from one study
Organism: Homo sapiens
Source: MSigDB 2026.2.Hs, chemical and genetic perturbations
Publication: Phong MS et al., PMID 20516219

p38 mitogen-activated protein kinase (MAPK) is rapidly activated by stresses and is believed to play an important role in the stress response. While Chk1 is known to mediate G(2) DNA damage checkpoint control, p38 was also reported to have an essential function in this checkpoint control. Here, we have investigated further the roles of p38 and Chk1 in the G(2) DNA damage checkpoint in cancer cells. We find that although p38 activation is strongly induced by DNA damage, its activity is not required for the G(2) DNA damage checkpoint. In contrast, Chk1 kinase is responsible for the execution of G(2) DNA damage checkpoint control in p53-deficient cells. The inhibition of p38 activity has no effect on Chk1 activation and gamma-H2AX expression. Global gene expression profiling of cancer cells in response to tumor necrosis factor alpha (TNF-alpha) revealed that p38 plays a strong prosurvival role through the coordinated downregulation of proapoptotic genes and upregulation of prosurvival genes. We show that the inhibition of p38 activity during G(2) DNA damage checkpoint arrest triggers apoptosis in a p53-independent manner with a concurrent decrease in the level of Bcl2 family proteins. Our results suggest that although p38 MAPK is not required for the G(2) DNA damage checkpoint function, it plays an important prosurvival role during the G(2) DNA damage checkpoint response through the upregulation of the Bcl2 family proteins.

PHONG_TNF_RESPONSE_NOT_VIA_P38
Genes whose expression changes in Calu-6 cells (lung cancer) by TNF were not affected by p38 inhibitor LY479754. Source: Table 2S: p38i LY79754 response=no response.
341 genes: TRIP10, ECE1, CLIP2, CALD1, RIPK2, RAB13, LPXN, MEGF9, ABTB2, WTAP, TGOLN2, ABLIM3, IER2, GRINA, HSD17B2, STEAP1, MDFI, FLOT1, RNF19B, LAT, TRAPPC4, PPME1, SYNGR2, MED20, TNFRSF6B, UVRAG, KCNAB2, CD70, ABCA1, TUBB2A, HTATSF1, ID2, COL6A2, ADAMTS9, PLAU, LARP6, TNIK, GATA6, BID, PANX1, PDIA4, GBP2, PRKCD, BMP5, TRIO, LAMC2, JAK1, SMAD3, PARP12, BHLHE40, SP100, GRK5, SRGN, RGS3, VCAN, CD47, HSPA5, IFNAR2, CD58, DENND5A, SERTAD2, SLC22A4, HIVEP2, FKBP4, DNAJC10, GFPT2, RAI14, SYDE1, DHRS2, TUBD1, IGSF3, SLC30A1, NET1, CDC42EP3, TNIP1, RBM47, APBA3, NECAP2, DUSP8, NRP2, HSP90B1, NFKBIA, CFLAR, WDR48, IL6ST, MAP2K1, MEIS2, TNFRSF21, SLC25A37, MID1, NFKB1, G0S2, TMEM204, ZMIZ2, FOXF1, GEM, PSMB9, NAB1, MYBL1, PROX1, NFKB2, OPTN, ICAM1, ANKLE2, JUN, CDKN1B, PLEKHA5, IFNGR1, PRSS23, HEY1, IER5, SDC4, PIK3CD, RHOF, SLC25A22, MAP3K3, HSPA1B, ZNF432, VIPR1, FXN, INPP4B, N4BP3, AMOTL2, SHB, ARRB1, SMAD1, BHLHE41, SOX9, MMP1, TUT4, ADGRA3, EPHA2, BIRC3, ZNF267, ROBO1, TCF7L2, TRIM16, FZD5, NXN, CRELD2, DNAJB1, NETO2, GSAP, TNFRSF1B, TOX, SMOX, TMEM156, SOD2, AOPEP, COL6A1, TNFAIP8, RIPOR1, MGAT4B, B4GALT5, CYP1A1, BCL3, GATA2, EGFR, PDLIM5, TFE3, SEL1L, SLCO4A1, TMEM265, EHD1, ADARB1, MREG, STRA6, MALL, P4HA2, GADD45A, TRIM21, DRAM1, TRIB1, HSPA1A, CD83, PDE4A, SGK1, SSTR2, KLF7, PDE10A, SH3BP4, CSF2, OGFR, RFX5, PPIF, SBNO2, FSTL3, IRS2, ETV1, NR2F1, CSF1, LDLR, NBN, NAV2, ETS2, INF2, PLCB4, ITGA2, ABCD3, NR2C1, RAPGEF2, ING3, DSE, ARSJ, CREB3, HSPB8, MMP9, CUL4B, HYOU1, ZBTB10, TPCN1, PTBP3, CYLD, GNAI1, PPARG, HLA-B, MANF, BMAL2, TRAF3, ATP1B1, DLEU2, NUP62, FNBP1, NR2F2, GPRC5A, CRYBG1, NIBAN1, TNFAIP2, ZBTB18, PLXNA1, OSR2, LTB, ETS1, PELI1, PHACTR4, ARHGEF40, MMP2, C2CD2, INAVA, MPHOSPH10, FLG, GCH1, RHBDF2, CLK4, DDA1, CXCL10, JUND, BCL2A1, ATF5, CARS1, MVD, RELB, TRIM62, HLA-A, RHOBTB3, C1QTNF1, TNIP2, HES1, LRRC49, TMEM132A, TRIB3, CX3CL1, FDX1, AMPD3, PHLDA2, GPRC5B, RCAN1, SLC2A6, SOX4, IVNS1ABP, DNAJC3, TMEM158, CADM1, BSDC1, TANK, CCDC28B, GCHFR, CLDN1, CDCP1, SERPINE1, PLAUR, DOCK4, STK10, NMI, VCAM1, MEF2C, IRF1, RAB11FIP2, CSNK1G2, MAP2K3, EFNA1, DNMBP, SSBP2, MYH9, LOXL2, SLCO3A1, PDLIM4, MTUS1, CROT, LRIG1, NFE2L1, IRF2, EML2, EMP1, CXADR, TNFRSF9, HLA-G, CEBPB, TRAF1, PEG10, CA12, MMD, ABR, JPT2, CYB561, NFE2L3, PTGES, IKBKE, MYO1C, ZFP36L2, HTRA2, VDR, OXTR, ZFHX4, PHF11, THAP10, RAC2, GPRC5C, TMEM50B, KLF6, PLPP3, SRPK1, GBP1, SAMD4A, CNOT2, ADGRE5, EFHD2, LIMD2, BAMBI, ARID5B, TNFRSF10B

PHONG_TNF_RESPONSE_VIA_P38_COMPLETE
Genes whose expression changes in Calu-6 cells (lung cancer) by TNF were blocked completely by p38 inhibitor LY479754. Source: Table 2S: p38i LY79754 response=complete.
224 genes: ACACA, ACOX1, ACSL3, ADAM17, AFF1, AGRN, ALDH3A2, ARHGAP12, ARID4B, ARL4C, ATF3, ATP2B1, B4GALT1, BACH1, BAZ1A, BCL3, BRD3OS, BTG1, C2orf42, CAPN7, CAV1, CBX4, CCDC85B, CCN1, CCNL1, CD59, CD82, CDC42EP1, CDC42EP4, CDH12, CDK2, CEP68, CKLF, CRK, CSGALNACT1, CSNK1E, CTDSPL, CUX1, DDIT3, DERL2, DHFR, DIO2, DLG5, DLST, DUSP5, DYRK2, EGR1, EHD3, ELOVL6, EMP2, ENAH, ERAP1, ETS2, ETV5, EVA1B, EXT1, F8A1, FABP4, FAIM, FBRS, FBXL5, FOS, FOSL2, FOXC1, FOXO3, FZD2, GABARAPL1, GABRA2, GET1, GFPT1, GLG1, GLIPR1, GOLPH3L, GTPBP4, HDAC9, HHEX, HLA-B, HLA-G, HMBOX1, HMGCR, HOXA10, HOXA9, HTATIP2, IDH1, IGFBP5, IKBKE, IL11, IL7R, ING1, INSIG1, ITGA5, ITSN2, JADE1, JAG1, JRK, KAT6B, KCNK1, KCNMA1, KDM2A, KDM6B, KLF10, KLRC3, KMT2A, LARP1, LGALS8, MAFG, MAP3K11, MAP4K4, MAP7D1, MBD4, MBP, MCL1, MCM6, MECOM, MGAT2, MID1, MKNK2, MLXIP, MNS1, MSMO1, MTHFD2L, MYO10, MYO1B, MYO1C, NAV3, NCALD, NCOA2, NDUFB2, NEO1, NFATC2IP, NINJ1, NKTR, NOTCH1, NR3C1, NUDT4, NUP210, NXF1, OBSL1, OTUD4, PAQR4, PBX1, PCLO, PCNA, PDCD6, PHIP, PITPNA, PMAIP1, PNP, PNRC2, PPM1F, PPP1R12A, PPP1R15A, PRKD1, PSD3, PTGS2, PTPN12, PTPRK, RAB22A, RAP2C, RBM19, RET, RGS1, RHOQ, RPRD2, S100A4, SATB2, SCHIP1, SDCBP, SEC24A, SEC24D, SEMA4C, SERPINE2, SH3BP5, SHC1, SIKE1, SKP2, SLC5A3, SLC7A1, SLC9A6, SMURF1, SNX2, SOS1, SPAG9, SS18, SSBP2, STK11, STK17A, STX4, SV2A, SVIL, SYNM, TCAF1, TCF20, TCF4, TCP1, TGIF1, THYN1, TMEM135, TMEM51, TMEM87A, TMEM97, TMT1A, TNFRSF11B, TRAF4, TRIM24, TUFT1, TUT7, U2SURP, UBE2J1, UBR2, VCAN, VPS35, WIZ, WNT5A, WWC2, YIPF5, ZBTB35, ZBTB5, ZCCHC24, ZFP36, ZFP69B, ZMIZ2, ZMYND8, ZNRF2

PHONG_TNF_RESPONSE_VIA_P38_PARTIAL
Genes whose expression changes in Calu-6 cells (lung cancer) by TNF were blocked partially by p38 inhibitor LY479754. Source: Table 2S: p38i LY79754 response=partial.
162 genes: ADM, AGRN, ALCAM, ARL14, AURKA, B4GALT1, BAHD1, BAZ1A, BCL6, BDNF, BID, BIRC2, BMP2, BMP5, BTG3, C3orf52, CALHM2, CCL20, CCNG2, CD44, CDH19, CDKN1A, CEBPD, CHST11, CITED2, COL7A1, CREB1, CXCL1, CXCL2, CXCL3, CXCL8, CYLD, DKK1, DLEU1, DNAJB4, DNAJB9, DUSP1, DUSP10, EFNB2, EGFR, EREG, FGD6, FJX1, FLRT3, FNDC3B, FOSL2, FOXO1, FZD7, GABARAPL1, GABRA2, GLIPR1, GPRC5A, HAS2, HERPUD1, HEXIM1, HEY1, HIVEP1, HIVEP2, HOXA5, HOXA9, ID1, ID2, ID3, IER3, IFNGR2, IL27RA, IL4R, IL6, IL6ST, INHBA, INSIG1, INTS6, IRGQ, IRS1, ITGAV, ITPRID2, JUN, JUNB, KANK2, KCNN4, KDM6B, KLF6, KLHL21, KLRC1, KYNU, LAMC1, LBH, LDLR, LGR5, LHFPL6, LIF, LITAF, MAFF, MCL1, MFHAS1, NAMPT, NAP1L1, NBN, NEDD4L, NFKB2, NFKBIE, NKX3-1, NR2F2, NUAK2, PCDH7, PDE8B, PGRMC2, PITX2, PLAC8, PLAU, PLAUR, PLK2, PLPP3, PMAIP1, PPIF, PTGER4, PTHLH, PTX3, REL, RGL2, RGS2, RIPK4, RNF44, RXRA, SDF2L1, SEMA3C, SERPINB2, SERPINE1, SLC12A7, SLC20A1, SLC31A2, SLC39A14, SLC5A3, SMAD3, SNCA, SPHK1, SQSTM1, TANK, TCF7L2, TCIM, TENT5A, TGFA, TGFB2, TGIF2, THBS1, TIPARP, TNC, TNFAIP3, TNFRSF10B, TNFRSF21, TNS3, TOB1, TPST1, TRAPPC4, TRIB2, TSC22D2, TTC27, TUBB2A, TUBB2B, VDR, WWC1, ZNF395

PHONG_TNF_TARGETS_DN
Genes down-regulated in Calu-6 cells (lung cancer) at 1 h time point after TNF treatment. Source: Table 1S: Fold changes < 0.
8 genes: HES1, HEY1, HOXA9, ID1, ID2, IVNS1ABP, SNCA, ZBTB35

PHONG_TNF_TARGETS_UP
Genes up-regulated in Calu-6 cells (lung cancer) at 1 h time point after TNF treatment. Source: Table 1S: Fold changes > 0.
63 genes: ADAMTS9, ATF3, BHLHE40, BIRC2, BIRC3, BMP2, BTG1, BTG3, CCL20, CCNL1, CD44, CD83, CEBPD, CSF2, CXCL1, CXCL2, CXCL3, CXCL8, DUSP1, DUSP10, DUSP5, DUSP8, EGR1, EGR2, EPHA2, EREG, ETS2, FJX1, FOS, GEM, ICAM1, IER2, IER3, IER5, IFNGR2, IL11, IL6, INHBA, IRF1, JUN, JUNB, KDM6A, KLF10, KLF6, KLRC1, LAMC2, LDLR, LIF, MCL1, NFKB2, NFKBIA, NKX3-1, NUAK2, PLAU, PLK2, PTX3, REL, SDC4, TNFAIP2, TNFAIP3, TNFRSF10B, ZFP36, ZFP36L2
